mitochondrial complex II deficiency
Danio rerio, Alliance of Genome Resources disease annotations

A mitochondrial metabolism disease characterized by a highly variable phenotype. Some patients have multisystem involvement of the brain, heart, muscle, liver, and kidneys resulting in death in infancy, whereas others have only isolated cardiac or muscle involvement with onset in adulthood and normal cognition. It has material basis in homozygous or compound heterozygous mutation in the nuclear-encoded SDHA gene on chromosome 5p, the nuclear-encoded SDHAF1 gene on chromosome 19q, or the nuclear-encoded SDHD gene on chromosome 11q23.

Identifier: DOID:0060537
Synonyms: isolated mitochondrial respiratory chain complex II deficiency; isolated succinate-coenzyme Q reductase deficiency; isolated succinate-CoQ reductase deficiency; isolated succinate-ubiquinone reductase deficiency; succinate CoQ reductase deficiency
Parent terms: is a mitochondrial metabolism disease
Evidence codes: IEA electronic annotation

Associated genes (6):
- sdhdb (succinate dehydrogenase complex, subunit D, integral membrane protein b): implicated via orthology, IEA based on SDH4 (Sce), SDHD (Hsa)
- sdhda (succinate dehydrogenase complex, subunit D, integral membrane protein a): implicated via orthology, IEA based on SDH4 (Sce), SDHD (Hsa)
- sdhaf1 (succinate dehydrogenase complex assembly factor 1): implicated via orthology, IEA based on SDHAF1 (Hsa)
- sdhaf3 (succinate dehydrogenase complex assembly factor 3): implicated via orthology, IEA based on SDH7 (Sce)
- sdha (succinate dehydrogenase complex, subunit A, flavoprotein (Fp)): implicated via orthology, IEA based on SDH1 (Sce), SDHA (Hsa), SdhA (Dme)
- sdhb (succinate dehydrogenase complex, subunit B, iron sulfur (Ip)): implicated via orthology, IEA based on SDHB (Hsa), SdhB (Dme)
